# Rubinstein-Taybi syndrome

Organism: Homo sapiens
Source: Enrichr library Rare Diseases AutoRIF Gene Lists
Set type: genes associated with a disease
Resource: https://amp.pharm.mssm.edu/geneshot/

Genes (138):
- ABCD2 (ATP binding cassette subfamily D member 2)
- ACTB (actin beta)
- ADCY9 (adenylate cyclase 9)
- AFP (alpha fetoprotein)
- AIDA (axin interactor, dorsalization associated)
- ALMS1 (ALMS1 centrosome and basal body associated protein)
- APC (APC regulator of Wnt signaling pathway)
- ARID1A (AT-rich interaction domain 1A)
- ARID1B (AT-rich interaction domain 1B)
- ATM (ATM serine/threonine kinase)
- ATR (ATR checkpoint kinase)
- ATRX (ATRX chromatin remodeler)
- BAP1 (BRCA1 associated deubiquitinase 1)
- BCL11A (BCL11 transcription factor A)
- BCL2 (BCL2 apoptosis regulator)
- BCR (BCR activator of RhoGEF and GTPase)
- BDNF (brain derived neurotrophic factor)
- BMP2 (bone morphogenetic protein 2)
- BMP7 (bone morphogenetic protein 7)
- BOC (BOC cell adhesion associated, oncogene regulated)
- C2 (complement C2)
- C3 (complement C3)
- CASK (calcium/calmodulin dependent serine protein kinase)
- CBL (Cbl proto-oncogene)
- CDKL5 (cyclin dependent kinase like 5)
- CFTR (CF transmembrane conductance regulator)
- CHAT (choline O-acetyltransferase)
- CHD7 (chromodomain helicase DNA binding protein 7)
- CITED2 (Cbp/p300 interacting transactivator with ED-rich tail 2)
- CKAP2 (cytoskeleton associated protein 2)
- CKAP2L (cytoskeleton associated protein 2L)
- COIL (coilin)
- CREB1 (cAMP responsive element binding protein 1)
- CREBBP (CREB binding lysine acetyltransferase)
- CSNK2A1 (casein kinase 2 alpha 1)
- DICER1 (dicer 1, ribonuclease III)
- DNASE1 (deoxyribonuclease 1)
- DNMT3B (DNA methyltransferase 3 beta)
- DNMT3L (DNA methyltransferase 3 like)
- DRD4 (dopamine receptor D4)
- EID1 (EP300 interacting inhibitor of differentiation 1)
- EP300 (EP300 lysine acetyltransferase)
- ERBB3 (erb-b2 receptor tyrosine kinase 3)
- ERG (ETS transcription factor ERG)
- EZH2 (enhancer of zeste 2 polycomb repressive complex 2 subunit)
- F5 (coagulation factor V)
- FBN1 (fibrillin 1)
- FOS (Fos proto-oncogene, AP-1 transcription factor subunit)
- FOXG1 (forkhead box G1)
- GAS1 (growth arrest specific 1)
- GDA (guanine deaminase)
- GLI3 (GLI family zinc finger 3)
- GNMT (glycine N-methyltransferase)
- GRIN2A (glutamate ionotropic receptor NMDA type subunit 2A)
- HBA2 (hemoglobin subunit alpha 2)
- HDAC8 (histone deacetylase 8)
- HIF1A (hypoxia inducible factor 1 subunit alpha)
- HIP1 (huntingtin interacting protein 1)
- HMGA1 (high mobility group AT-hook 1)
- HOXD13 (homeobox D13)
- IGFALS (insulin like growth factor binding protein acid labile subunit)
- ITCH (itchy E3 ubiquitin protein ligase)
- KAT6B (lysine acetyltransferase 6B)
- KAT7 (lysine acetyltransferase 7)
- KAT8 (lysine acetyltransferase 8)
- KDM3B (lysine demethylase 3B)
- KIF27 (kinesin family member 27)
- KIF7 (kinesin family member 7)
- KRAS (KRas proto-oncogene, GTPase)
- MECP2 (methyl-CpG binding protein 2)
- MEFV (MEFV innate immunity regulator, pyrin)
- MEN1 (menin 1)
- MITF (melanocyte inducing transcription factor)
- MSN (moesin)
- MSX2 (msh homeobox 2)
- MTM1 (myotubularin 1)
- MYC (MYC proto-oncogene, bHLH transcription factor)
- NCOA1 (nuclear receptor coactivator 1)
- NCOR1 (nuclear receptor corepressor 1)
- NF1 (neurofibromin 1)
- NF2 (NF2, moesin-ezrin-radixin like (MERLIN) tumor suppressor)
- NIPBL (NIPBL cohesin loading factor)
- NKX2-1 (NK2 homeobox 1)
- NR0B1 (nuclear receptor subfamily 0 group B member 1)
- NSD1 (nuclear receptor binding SET domain protein 1)
- NTM (neurotrimin)
- PAG1 (phosphoprotein membrane anchor with glycosphingolipid microdomains 1)
- PAX2 (paired box 2)
- PAX3 (paired box 3)
- PAX6 (paired box 6)
- PDK1 (pyruvate dehydrogenase kinase 1)
- PKD1 (polycystin 1, transient receptor potential channel interacting)
- PKD2 (polycystin 2, transient receptor potential cation channel)
- PML (PML nuclear body scaffold)
- POU1F1 (POU class 1 homeobox 1)
- POU3F4 (POU class 3 homeobox 4)
- PRKN (parkin RBR E3 ubiquitin protein ligase)
- PTCH1 (patched 1)
- PTPN11 (protein tyrosine phosphatase non-receptor type 11)
- RAB23 (RAB23, member RAS oncogene family)
- RAD21 (RAD21 cohesin complex component)
- RELA (RELA proto-oncogene, NF-kB subunit)
- RHO (rhodopsin)
- RUNX2 (RUNX family transcription factor 2)
- SAP18 (Sin3A associated protein 18)
- SCD (stearoyl-CoA desaturase)
- SERPINF1 (serpin family F member 1)
- SHH (sonic hedgehog signaling molecule)
- SKI (SKI proto-oncogene)
- SLC9A6 (solute carrier family 9 member A6)
- SMAD3 (SMAD family member 3)
- SMARCB1 (SWI/SNF related BAF chromatin remodeling complex subunit B1)
- SMARCE1 (SWI/SNF related BAF chromatin remodeling complex subunit E1)
- SMC1A (structural maintenance of chromosomes 1A)
- SMC3 (structural maintenance of chromosomes 3)
- SMO (smoothened, frizzled class receptor)
- SOX10 (SRY-box transcription factor 10)
- SOX9 (SRY-box transcription factor 9)
- SRCAP (Snf2 related CREBBP activator protein)
- SRL (sarcalumenin)
- SSTR5 (somatostatin receptor 5)
- SUFU (SUFU negative regulator of hedgehog signaling)
- TCF4 (transcription factor 4)
- TFAP2A (transcription factor AP-2 alpha)
- TFAP2C (transcription factor AP-2 gamma)
- TG (thyroglobulin)
- TNC (tenascin C)
- TNF (tumor necrosis factor)
- TNFRSF14 (TNF receptor superfamily member 14)
- TP53 (tumor protein p53)
- TRAP1 (TNF receptor associated protein 1)
- TRIO (trio Rho guanine nucleotide exchange factor)
- TWIST1 (twist family bHLH transcription factor 1)
- TYK2 (tyrosine kinase 2)
- VPS13B (vacuolar protein sorting 13 homolog B)
- WNT1 (Wnt family member 1)
- WT1 (WT1 transcription factor)
- ZEB2 (zinc finger E-box binding homeobox 2)
